Organism: Homo sapiens
Source: GeneSigDB
Tissue: Breast
Study organism: Human
Platform: Custom cDNA Array
Source paper: PMID 17069663, Table51

Genes (55):
SAA1, PLAT, DLEU1, ERBB2, TGOLN2, MAL, XBP1, EPC1, AKR7A2, JUNB, RET, CELSR2, BCL2, STMN1, KPNA2, SNRPB2, EML2, PSMA7, ESR1, PLAC8, MYO1B, ZNF451, EZH2, GRB7, METAP2,
TDG, TMC4, THOC1, IDH2, C4A, ALDH3A2, CHN1, GIMAP4, TRIB2, RBMS1, CASP10, MYB, DUSP22, PLEKHG1, GMFG, ASTN2, BTD, CCL19, PIK3R1, PTTG1, EMP2, WASL, TNFAIP3, GIMAP5, BCAT2,
BCL2L2, LTB, PIGT, FCGBP, SELL

Signature: Breast_Hannemann06_78genes_DCIS
List of 78 genes able to discriminate between well/well-intermediately and intermediately-poorly/poorly differentiated DCIS
